Relations of Saccharomyces cerevisiae SLX4 in curated interaction databases, through Pathway Commons

SLX4 interacts with ART5 (IntAct) [PMID 17559233]; ATG13 (IntAct) [PMID 17559233]; CCR4 (BioGRID) [PMID 29158339]; CDC25 (IntAct) [PMID 17559233]; CDC27 (BioGRID) [PMID 17634282]; CDH1 (IntAct) [PMID 17559233]; HLR1 (IntAct) [PMID 17559233]; LRE1 (IntAct) [PMID 17559233]; LSP1 (IntAct) [PMID 17559233]; MAF1 (IntAct) [PMID 17559233]; MCM10 (IntAct) [PMID 17559233]; MHP1 (IntAct) [PMID 17559233]; MKS1 (IntAct) [PMID 17559233]; NPR1 (IntAct) [PMID 17559233]; NRD1 (IntAct) [PMID 21460797]; PEF1 (IntAct) [PMID 17559233]; PTK1 (IntAct) [PMID 17559233]; PTK2 (IntAct) [PMID 17559233]; RAD1 (IntAct/BioGRID) [PMID 11283351, 17636031, 18471978, 18719252, 24753409]; RAI1 (IntAct) [PMID 17559233]; RBL2 (IntAct) [PMID 17559233]; RCN2 (IntAct) [PMID 17559233]; ROD1 (IntAct) [PMID 17559233]; RPS3 (IntAct) [PMID 17559233]; SAP1 (IntAct) [PMID 17559233].
SLX4 interacts with SMC5 (BioGRID) [PMID 21642432]; SND1 (IntAct) [PMID 17559233]; SNT1 (IntAct) [PMID 17559233]; SSA1 (IntAct) [PMID 17559233, 19536198]; SSA2 (IntAct) [PMID 17559233]; SYT1 (IntAct) [PMID 17559233]; UTP6 (IntAct) [PMID 17559233]; XBP1 (IntAct) [PMID 17559233].
SLX4 is affected by divalent metal cation (IntAct) [PMID 12832395, 14681455, 16267268].
SLX4 is in a complex with RAD1 (IntAct) [PMID 14681455, 27172214].